# congenital bile acid synthesis defect 6

Organism: Xenopus tropicalis
Source: Alliance of Genome Resources disease annotations
Evidence codes: IEA electronic annotation

A congenital bile acid synthesis defect characterized by increased liver enzymes, decreased cholesterol, and increased serum and urine levels of bile acid intermediates that has material basis in homozygous mutation in the ACOX2 gene on chromosome 3p14.

Associated genes (1):
- acox2 (acyl-CoA oxidase 2, branched chain): implicated via orthology, IEA based on ACOX2 (Hsa)

Identifier: DOID:0111067
Synonyms: CBAS6
Parent terms: is a congenital bile acid synthesis defect
